microcephaly, short stature, and limb abnormalities
Drosophila melanogaster, Alliance of Genome Resources disease annotations

An osteochondrodysplasia that is characterized by intrauterine growth retardation, microcephaly, variable short stature, and limb abnormalities mainly affecting the upper limb and radial ray and that has material basis in homozygous or compound heterozygous mutation in the DONSON gene on chromosome 21q22. Biallelic mutation in the DONSON gene can also cause microcephaly-micromelia syndrome, a more severe disorder that usually results in intrauterine or perinatal death.

Identifier: DOID:0081431
Synonyms: DONSON-related microcephaly-short stature-limb abnormalities spectrum; MISSLA
Parent terms: is a autosomal recessive disease; is a osteochondrodysplasia; is a Musculoskeletal Abnormalities
Evidence codes: IEA electronic annotation

Associated genes (1):
- hd (humpty dumpty): implicated via orthology, IEA based on DONSON (Hsa)
